Compound: UNII-M201HC068W
Species: Homo sapiens
Database: DSigDB
Evidence: text mining of abstracts

Genes named with it (36):
- ABCG2 (ATP binding cassette subfamily G member 2 (JR blood group)): PMID 20304939, 20304939, 24799337, 21934030, 24396142, 23976943
- ALB (albumin): PMID 23355082, 23355082, 20357698, 23710083, 24942957, 24678609
- ATP8A2 (ATPase phospholipid transporting 8A2): PMID 23437706, 20701969, 22632934, 19631272, 22028772
- BBS9 (Bardet-Biedl syndrome 9): PMID 21656193, 23707051, 21466937, 21124272, 21665401
- CASP3 (caspase 3): PMID 19874821, 23325449, 22353630, 23142250, 20888174, 20196146
- CDT1 (chromatin licensing and DNA replication factor 1): PMID 23539188, 20163161, 23797466, 21832259, 23204072, 23204072
- CYGB (cytoglobin): PMID 23691026, 21716273, 24587167, 21651557, 20515955, 21876481
- CYP2B6 (cytochrome P450 family 2 subfamily B member 6): PMID 23691026, 21471209, 21722088, 22480862, 21679153, 21105702
- CYP2C8 (cytochrome P450 family 2 subfamily C member 8): PMID 22459173, 22459173, 22675558, 21210738, 20428802, 21842479
- CYP2D7 (cytochrome P450 family 2 subfamily D member 7 (gene/pseudogene)): PMID 22675558, 21651557, 23098818, 20456834, 24689241, 19818757
- DECR1 (2,4-dienoyl-CoA reductase 1): PMID 22353630, 21697273, 21679153, 21861350, 23769983, 21976817
- F9 (coagulation factor IX): PMID 23761681, 20140637, 21303656, 20448218, 20675712, 22794107
- GNPTAB (N-acetylglucosamine-1-phosphate transferase subunits alpha and beta): PMID 24332747, 22169417, 23705565, 20126594, 23375927, 22825893
- GPX1 (glutathione peroxidase 1): PMID 21976817, 23344232, 21315567, 22224058, 21663494, 24903830
- HEBP1 (heme binding protein 1): PMID 21837756, 22998623, 21094136, 21861350, 20953205, 24798492
- HK1 (hexokinase 1): PMID 23820618, 20126594, 20332617, 23062336, 22198052, 23193163
- HLP (hyperkeratosis lenticularis perstans): PMID 23137860, 21491888, 21491888, 21750469, 21750469, 22186076
- HMOX1 (heme oxygenase 1): PMID 22998623, 21094136, 21861350, 20953205, 22155828, 24798492
- HSD17B6 (hydroxysteroid 17-beta dehydrogenase 6): PMID 22017531, 22353630, 21837756, 21094136, 21697273, 21861350
- IL6 (interleukin 6): PMID 23769983, 23344232, 21309947, 21309947, 22310181
- KCNH2 (potassium voltage-gated channel subfamily H member 2): PMID 23103595, 20042373, 21130771, 21130771, 20636881
- KCNK2 (potassium two pore domain channel subfamily K member 2): PMID 20673311, 21789545, 22419831, 21964404, 21273422, 21273422
- LDHA (lactate dehydrogenase A): PMID 23767699, 24282507, 23327404, 21814840, 20658275, 23831208
- MTR (5-methyltetrahydrofolate-homocysteine methyltransferase): PMID 20839238, 21476614, 22832571, 21704706, 20373255, 23010281
- PDE4A (phosphodiesterase 4A): PMID 23106227, 21509503, 21509503, 22683573, 21931717
- POTEM (POTE ankyrin domain family member M): PMID 23587179, 21501431, 22764291, 24885950, 24100489, 24979951
- PPIG (peptidylprolyl isomerase G): PMID 23438212, 22459173, 22186076, 21842479, 22472986, 20840389
- PRCP (prolylcarboxypeptidase): PMID 22977065, 22205652, 22896718, 22401777, 23054171
- REXO1L1P (REXO1 like 1, pseudogene): PMID 21976817, 21315567, 22224058, 21663494, 24903830
- RHO (rhodopsin): PMID 21638281, 21407799, 20595378, 19800961, 24985475, 23803288
- SCN5A (sodium voltage-gated channel alpha subunit 5): PMID 20638671, 22033299, 21779762, 20621962, 20621962, 21097662
- SLC22A1 (solute carrier family 22 member 1): PMID 23892056, 21567399, 23831208, 23831208, 23532667, 23532667
- SLC25A20 (solute carrier family 25 member 20): PMID 20685138, 20584205, 20153738, 21789545, 22855415, 22799027
- SLC26A1 (solute carrier family 26 member 1): PMID 22017531, 20428802, 21861350, 24200062, 24315573, 24695690
- SLC7A1 (solute carrier family 7 member 1): PMID 22865448, 22647459, 21976817, 23344232, 21315567, 22224058
- TNF (tumor necrosis factor): PMID 21176151, 21513360, 21513360, 24456934, 20645524
